Organism: Homo sapiens
Source: HGNC gene groups

Members (8):
TNNC1, TNNC2, TNNI1, TNNI2, TNNI3, TNNT1, TNNT2, TNNT3

Gene group: Troponin complex subunits (TNN)
Troponin is a complex of three regulatory proteins ( troponin C, troponin I, and troponin T ) that is integral to muscle contraction in skeletal muscle and cardiac muscle, but not smooth muscle.  Discussions of troponin often pertain to its functional characteristics and/or to its usefulness as a diagnostic marker or therapeutic target for various heart disorders in particular as a highly specific marker for myocardial infarction or heart muscle cell death.
Identifier: HGNC group 1219
